Set: Addison Disease
Species: Homo sapiens
Database: Enrichr library DisGeNET
Set type: genes associated with a disease
Resource: https://www.disgenet.org

Genes (65):
- POMC (proopiomelanocortin)
- TPO (thyroid peroxidase)
- CIITA (class II major histocompatibility complex transactivator)
- AIRE (autoimmune regulator)
- PTPN22 (protein tyrosine phosphatase non-receptor type 22)
- VANGL2 (VANGL planar cell polarity protein 2)
- HLA-DOA (major histocompatibility complex, class II, DO alpha)
- PEX26 (peroxisomal biogenesis factor 26)
- CYP2B6 (cytochrome P450 family 2 subfamily B member 6)
- PEX2 (peroxisomal biogenesis factor 2)
- GAD2 (glutamate decarboxylase 2)
- FOXP3 (forkhead box P3)
- PEX11B (peroxisomal biogenesis factor 11 beta)
- HLA-DQA2 (major histocompatibility complex, class II, DQ alpha 2)
- MICA (MHC class I polypeptide-related sequence A)
- KLK3 (kallikrein related peptidase 3)
- NR0B1 (nuclear receptor subfamily 0 group B member 1)
- ABCD1 (ATP binding cassette subfamily D member 1)
- DDC (dopa decarboxylase)
- PEX6 (peroxisomal biogenesis factor 6)
- HLA-DQB1 (major histocompatibility complex, class II, DQ beta 1)
- NUDT11 (nudix hydrolase 11)
- PEX13 (peroxisomal biogenesis factor 13)
- PEX16 (peroxisomal biogenesis factor 16)
- MTHFR (methylenetetrahydrofolate reductase)
- NUDT10 (nudix hydrolase 10)
- PRL (prolactin)
- IFIH1 (interferon induced with helicase C domain 1)
- CYP21A2 (cytochrome P450 family 21 subfamily A member 2)
- HT (Hashimoto thyroiditis)
- CTLA4 (cytotoxic T-lymphocyte associated protein 4)
- PEX5 (peroxisomal biogenesis factor 5)
- VDR (vitamin D receptor)
- PEX19 (peroxisomal biogenesis factor 19)
- PEX14 (peroxisomal biogenesis factor 14)
- CXCL10 (C-X-C motif chemokine ligand 10)
- NR5A1 (nuclear receptor subfamily 5 group A member 1)
- SUMO4 (small ubiquitin like modifier 4)
- CD226 (CD226 molecule)
- FGD1 (FYVE, RhoGEF and PH domain containing 1)
- REN (renin)
- STAR (steroidogenic acute regulatory protein)
- MC2R (melanocortin 2 receptor)
- MICB (MHC class I polypeptide-related sequence B)
- PEX12 (peroxisomal biogenesis factor 12)
- CLEC16A (C-type lectin domain containing 16A)
- HLA-DQB2 (major histocompatibility complex, class II, DQ beta 2)
- SH2B2 (SH2B adaptor protein 2)
- PEX3 (peroxisomal biogenesis factor 3)
- WG (Wegener granulomatosis)
- HLA-DRB1 (major histocompatibility complex, class II, DR beta 1)
- RBM45 (RNA binding motif protein 45)
- HSD17B4 (hydroxysteroid 17-beta dehydrogenase 4)
- CRH (corticotropin releasing hormone)
- HLA-DQA1 (major histocompatibility complex, class II, DQ alpha 1)
- GLUL (glutamate-ammonia ligase)
- GNAO1 (G protein subunit alpha o1)
- PEX1 (peroxisomal biogenesis factor 1)
- NR3C1 (nuclear receptor subfamily 3 group C member 1)
- CYP27B1 (cytochrome P450 family 27 subfamily B member 1)
- INS (insulin)
- PEX10 (peroxisomal biogenesis factor 10)
- SGCG (sarcoglycan gamma)
- PROP1 (PROP paired-like homeobox 1)
- GSTT1 (glutathione S-transferase theta 1)
